Disease: Listeriosis
Species: Homo sapiens
Database: DisGeNET, all sources
UMLS: C0023860
Class: Disease or Syndrome

Score 0.3 or more (2):
TNF, CYLD

Score 0.1 to 0.3 (1):
- IL15 (interleukin 15)

Score below 0.1, mostly text-mined (73):
IFNG, HSP90B1, NOD2, DECR1, IL10, ISG15, SUMF2, IL37, ACTA1, ACTB, CASP1, CAT, CD44, CCR5, GFAP, XCR1, GRN, GRIN1, HSPD1, HSPG2, IFIT3, IFNB1, IL4, IL6, IL12A,
ISG20, ITGAM, ITGB2, LIPE, MET, MYH9, NEDD4, NFATC1, OCRL, PML, PPIA, S100A1, S100B, SELE, SLC5A1, SPP1, ADAM17, TNFRSF1A, TP53, ARHGEF5, PTP4A2, BECN1, SOCS2, SQSTM1, LGI1,
ABCG2, CPQ, STIP1, FAF1, BAHD1, CARD8, SIRT2, NT5C2, CLEC5A, EIF2AK1, SENP1, NOP53, DUOX2, HSPA14, LGI2, LXN, BCL11B, CASD1, TNIP3, HAVCR2, ZNRF4, MIR146A, H3P7
